ABR
Homo sapiens, miEAA, miRTarBase mature

microRNAs (4):
- hsa-miR-18a-5p
- hsa-miR-877-3p
- hsa-miR-93-3p
- hsa-miR-92b-3p
